Transcription factor: SOX9 (SRY-box transcription factor 9)
Species: Homo sapiens
Database: ChEA3, ARCHS4 co-expression library
Content: the 300 genes whose expression follows the factor's most closely across public RNA-seq samples

Co-expressed genes (300):
ID4, SOX2, QKI, FABP7, NPAS3, DCLK2, ATP1B2, NTRK2, DDR1, HSP90AA1, SALL3, PTPRZ1, FGFBP3, CSPG5, ITGB8, PTN, CADM4, SALL1, RFX4, FAM181B, POU3F3, GPM6B, ILDR2, SLC1A3, JUN,
PTCH1, CHST3, HES1, ELOVL2, FGFR3, PMP2, GOLM1, DTX4, NCAN, CTNND2, EFNB2, HEY1, COL27A1, LRIG1, JAM2, PON2, KIF1B, CDC42EP4, RGMA, ARHGAP21, MEGF10, PLXNB1, MARCKS, EDNRB, EPHB2,
SCRN1, MTSS2, GLI3, CORO2B, SNCAIP, NFIA, NR2F1, MARCKSL1, WWC1, PLPP3, PCDHGC3, ABAT, SEMA4G, SOX21, DTNA, POU3F2, FMNL2, CLIP2, ADGRV1, NLGN2, ATN1, FAM168A, ETV1, HIPK2, SCRG1,
NFIX, TTYH1, BPIFB2, WSCD1, FOXG1, CREB5, TRIB2, GPT2, SPAG9, MEX3D, TSPAN11, FZD3, MSI2, CDH2, NTN1, GPC1, OLIG2, MATN3, HMGCS1, CTNND1, AGAP1, OAZ1, AQP4, SOX1, HCLS1,
B4GALNT4, SH3BP4, AUTS2, DAG1, DAB2IP, LRP5, SDC3, SYT11, PTPRK, SHISA3, GMFG, MPDZ, PTPRF, CHPF, ARHGDIB, ARNT2, MAGI1, ZNRF3, SLC35F1, SLC4A4, PHLDA1, RASSF10, ARHGAP5, TTYH3, AXIN2,
VANGL2, ATP1A2, KLHDC8A, POU3F4, CD53, LCP2, MLC1, KCNN3, ZBTB20, TCF12, SPON1, SHROOM3, CACNG7, PHLPP1, AGT, PIK3R2, SPARCL1, APP, CNTFR, GRIK3, CDH4, B2M, IKZF1, DLG5, CDH20,
EPHB3, SEZ6L, SPRED2, GFAP, OBSL1, CASK, SEPTIN2, ITIH2, ETV5, TRIM2, CDO1, TJP1, TOX3, CKB, WIPF1, FLI1, VEPH1, LIX1, GLUD1, PEG3, NEO1, NSMF, LRP4, LAPTM5, LDLRAD3,
BOC, WASF3, AFDN, FAM78A, ABI2, SOX12, NTM, HSPA1A, AHCYL1, ADCYAP1R1, PTGFRN, ZNF532, CDC42EP1, RCSD1, PCGF2, FERMT3, TGFB2, IRS1, H1-0, PTMS, IGF2, HEPN1, PARVG, HLA-E, NHSL1,
RAC2, EHBP1, MN1, DENND2B, ARHGAP35, ROBO1, MAP4K4, TNC, TNPO2, DOCK8, RRBP1, KCNJ10, EMB, EPHA2, SREBF2, SCARA3, WLS, NOTUM, LIMD2, DOCK2, KIAA1217, LIFR, DDAH1, ADGRL3, LCP1,
CACHD1, DHRS2, LIPG, DYNC1LI2, RHOB, SMOC1, ADGRA3, INHBB, GPSM3, ARPC1B, GAREM2, PSRC1, CELSR2, CRISPLD1, ADGRG1, MEGF8, SPATS2L, FXYD5, ITGA2, MTCL2, METRN, NRBP2, RTKN, CCND3, ZFP36L1,
IGSF11, STK39, PTPRS, TPM3, ARPC2, ARHGAP32, PTPRC, MAGED4B, RASSF5, TMEM47, TUBB2B, LRP6, FOXP4, PHYHIPL, ARHGAP45, DVL3, ARHGAP30, OSTF1, SOX6, ABHD17C, SPIRE1, AGRN, LYPD1, MAP2, EEF1E1P1,
TMTC2, CYTH4, MAPK4, NES, CDON, NCAM1, ITGB2, STOX2, ALDH7A1, PRRC2B, COL4A5, CLU, ARHGAP4, CBX5, EFNB1, PSMB10, FGFRL1, CLSTN1, CYBA, MBNL1, LRP8, FAT3, TNRC18, DUSP9, SEPTIN11
